Set: FCGR2B
Species: Homo sapiens
Database: Harmonizome dataset MSigDB Cancer Gene Co-expression Modules
Description: Fc fragment of IgG, low affinity IIb, receptor (CD32). The protein encoded by this gene is a low affinity receptor for the Fc region of immunoglobulin gamma complexes. The encoded protein is involved in the phagocytosis of immune complexes and in the regulation of antibody production by B-cells. Variations in this gene may increase susceptibilty to systemic lupus erythematosus (SLE). Several transcript variants encoding different isoforms have been found for this gene. [provided by RefSeq, Jun 2010] (NCBI Entrez Gene Database, 2213)
Link: http://www.broadinstitute.org/gsea/msigdb/cards/GCM_FCGR2B
Set type: co-expressed gene
Association: gene-gene associations by co-expression of genes across collections of microarray samples
Measurement: gene expression by microarray or RNA-seq

Genes (38):
AAMP, AANAT, AQP7, AVPR1B, BCAT2, BECN1, CSN3, CYP2F1, DGCR6, DRG2, DTX2P1-UPK3BP1-PMS2P11, EBI3, FANCC, FCGR2B, FEV, GCGR, GPER1, GRM4, GSTZ1, HMGA2, IDUA, MADD, MAPK3, MPP2, NEFL,
PDE6B, PNMT, PRKAG1, PTPN5, RABGGTA, RENBP, SCNN1G, SIRPB1, SLC2A4, SUPT4H1, TLK2, VPS72, ZNF8
